# regulation of DNA double-strand break processing

Organism: Bos taurus
Source: Gene Ontology annotations
Aspect: biological process
Evidence codes: IBA biological aspect of ancestor; IEA electronic annotation

Any process that modulates the frequency, rate or extent of DNA double-strand break processing.

Genes annotated directly (1):
- HELB (DNA helicase B): involved in, IBA; IEA

Identifier: GO:1903775
Parent terms: is a regulation of DNA metabolic process
Regulates: regulates DNA double-strand break processing
